Organism: Caenorhabditis elegans
Source: Gene Ontology annotations
Aspect: biological process
Evidence codes: IBA biological aspect of ancestor; IDA direct assay

Genes annotated directly (4):
- viln-1 (HP domain-containing protein): involved in, IBA
- F53E2.2 (Actin-depolymerizing factor 1): involved in, IDA PMID:10225951; IDA PMID:25843030; IBA
- fli-1 (Protein flightless-1 homolog): involved in, IBA
- gsnl-1 (Gelsolin-like protein 1): involved in, IDA PMID:18640981; IDA PMID:20392036; IBA

Further genes annotated to more specific terms (1):
- Y50D7A.10 (ADF-H domain-containing protein)

GO term: actin filament severing
The process in which an actin filament is broken down into smaller filaments.
Identifier: GO:0051014
Synonyms: F-actin severing
Parent terms: is a actin filament-based process
Child terms with annotated genes: actin filament debranching (1)
